protein kinase A regulatory subunit binding
Sus scrofa, Gene Ontology annotations

Binding to one or both of the regulatory subunits of protein kinase A.

Identifier: GO:0034237
Synonyms: PKA regulatory subunit binding
Parent terms: is a protein kinase A binding
Aspect: molecular function
Evidence codes: IBA biological aspect of ancestor; IEA electronic annotation

Genes annotated directly: enables, IEA (9):
RYR2, AKAP11, ACBD3, ARFGEF1, EZR, ARFGEF2, C2orf88, GSKIP, KCNQ1

Genes annotated directly: enables, IBA; IEA (6):
AKAP9, AKAP5, AKAP7, AKAP1, SPATC1L, AKAP8

Genes annotated directly: enables, IBA (7):
- WASF1 (WASP family member 1)
- PRRC1 (proline rich coiled-coil 1)
- AKAP8L (A-kinase anchoring protein 8 like)
- LOC110256054
- AKAP14 (A-kinase anchoring protein 14)
- WASF3 (WASP family member 3)
- WASF2 (WASP family member 2)
